Organism: Rattus norvegicus
Source: PathWhiz, Enrichment Map gene sets
Note: members projected from human orthologs

Genes (61):
- Rps7 (ribosomal protein S7)
- Rps29 (ribosomal protein S29)
- Rps11 (ribosomal protein S11)
- Rpl39 (ribosomal protein L39)
- Rpl32 (ribosomal protein L32)
- Rps6 (ribosomal protein S6)
- Rpl11 (ribosomal protein L11)
- Rpl23a (ribosomal protein L23A)
- Rps10 (ribosomal protein S10)
- Rpl22 (ribosomal protein L22)
- Rpl3 (ribosomal protein L3)
- Rps3a (ribosomal protein S3a)
- Rps20l2 (ribosomal protein S20 like 2)
- Rpl10 (ribosomal protein L10)
- Rpl23 (ribosomal protein L23)
- Rps27 (ribosomal protein S27)
- Rps15a (ribosomal protein S15a)
- Rps23 (ribosomal protein S23)
- Rpl18a (ribosomal protein L18A)
- Rpl34 (ribosomal protein L34)
- Rps5 (ribosomal protein S5)
- Rpl19 (ribosomal protein L19)
- Rpl8l1 (ribosomal protein L8 like 1)
- Rps25 (ribosomal protein s25)
- Rps26 (ribosomal protein S26)
- Rpl26 (ribosomal protein L26)
- Rps17l2 (ribosomal protein S17 like 2)
- Rpl37 (ribosomal protein L37)
- Rpl17 (ribosomal protein L17)
- Rpl15 (ribosomal protein L15)
- Cars1 (cysteinyl-tRNA synthetase 1)
- Fau (FAU ubiquitin like and ribosomal protein S30 fusion)
- Rpl4 (ribosomal protein L4)
- Rps12 (ribosomal protein S12)
- Rps19 (ribosomal protein S19)
- LOC100360522 (ribosomal protein P1-like)
- Rplp0 (ribosomal protein lateral stalk subunit P0)
- Rpl31 (ribosomal protein L31)
- Rpsa (ribosomal protein SA)
- Rpl7 (ribosomal protein L7)
- Rps18l1 (ribosomal protein S18-like 1)
- Rpl18 (ribosomal protein L18)
- Rpl13 (ribosomal protein L13)
- Rack1 (receptor for activated C kinase 1)
- Rpl24 (ribosomal protein L24)
- Rps14 (ribosomal protein S14)
- Rps3 (ribosomal protein S3)
- Uba52 (ubiquitin A-52 residue ribosomal protein fusion product 1)
- Rpl27 (ribosomal protein L27)
- Rps8 (ribosomal protein S8)
- Rpl30 (ribosomal protein L30)
- Rpl14 (ribosomal protein L14)
- Rplp2 (ribosomal protein lateral stalk subunit P2)
- Rpl35a (ribosomal protein L35A)
- Rps21 (ribosomal protein S21)
- Rps16l1 (ribosomal protein S16 like 1)
- Rps2 (ribosomal protein S2)
- Rpl35 (ribosomal protein L35)
- Rpl27a (ribosomal protein L27A)
- Rpl28 (ribosomal protein L28)
- Rpl13a (ribosomal protein L13A)

Pathway: Protein Synthesis: Cysteine
Identifier: PW112918
